GO term: GABA receptor activity
Species: Rattus norvegicus
Database: Gene Ontology annotations
Description: Combining with gamma-aminobutyric acid (GABA), and transmitting the signal from one side of the membrane to the other to initiate a change in cell activity. (GABA, 4-aminobutyrate) is an amino acid which acts as a neurotransmitter in some organisms.
Identifier: GO:0016917
Synonyms: 4-aminobutanoate receptor activity; 4-aminobutyrate receptor activity; GABA binding; gamma-aminobutyrate binding; gamma-aminobutyric acid binding; gamma-aminobutyric acid receptor activity
Parent terms: is a transmembrane signaling receptor activity
Child terms with annotated genes: GABA-A receptor activity (19); G protein-coupled GABA receptor activity (3)
Aspect: molecular function
Evidence codes: IDA direct assay; IEA electronic annotation; ISO sequence orthology

Genes annotated directly (5):
- Grid1 (glutamate ionotropic receptor delta type subunit 1): enables, IEA; ISO
- Gabra1 (gamma-aminobutyric acid type A receptor subunit alpha 1): contributes to, IDA PMID:12930820
- Gabrr1 (gamma-aminobutyric acid type A receptor subunit rho 1): enables, IDA PMID:8905713
- Gabrb2 (gamma-aminobutyric acid type A receptor subunit beta 2): contributes to, IDA PMID:12930820; ISO
- Gabrg2 (gamma-aminobutyric acid type A receptor subunit gamma 2): contributes to, IDA PMID:12930820

Further genes annotated to more specific terms (18):
- Gabbr1 (gamma-aminobutyric acid type B receptor subunit 1)
- Gabbr2 (gamma-aminobutyric acid type B receptor subunit 2)
- Gabra2 (gamma-aminobutyric acid type A receptor subunit alpha 2)
- Gabra3 (gamma-aminobutyric acid type A receptor subunit alpha 3)
- Gabra4 (gamma-aminobutyric acid type A receptor subunit alpha 4)
- Gabra5 (gamma-aminobutyric acid type A receptor subunit alpha 5)
- Gabra6 (gamma-aminobutyric acid type A receptor subunit alpha6)
- Gabrb1 (gamma-aminobutyric acid type A receptor subunit beta1)
- Gabrb3 (gamma-aminobutyric acid type A receptor subunit beta 3)
- Gabrd (gamma-aminobutyric acid type A receptor subunit delta)
- Gabre (gamma-aminobutyric acid type A receptor subunit epsilon)
- Gabrg1 (gamma-aminobutyric acid type A receptor subunit gamma 1)
- Gabrg3 (gamma-aminobutyric acid type A receptor subunit gamma 3)
- Gabrp (gamma-aminobutyric acid type A receptor subunit pi)
- Gabrq (gamma-aminobutyric acid type A receptor subunit theta)
- Gabrr2 (gamma-aminobutyric acid type A receptor subunit rho 2)
- Gabrr3 (gamma-aminobutyric acid type A receptor subunit rho3)
- Gpr156 (G protein-coupled receptor 156)
